thiamine diphosphate biosynthetic process
Caenorhabditis elegans, Gene Ontology annotations

The chemical reactions and pathways resulting in the formation of thiamine diphosphate, a derivative of thiamine (vitamin B1) which acts as a coenzyme in a range of processes including the Krebs cycle.

Identifier: GO:0009229
Synonyms: thiamin diphosphate biosynthetic process; thiamin pyrophosphate biosynthesis; thiamin pyrophosphate biosynthetic process; thiamine diphosphate anabolism; thiamine diphosphate biosynthesis; thiamine diphosphate formation
Parent terms: is a thiamine diphosphate metabolic process; is a thiamine-containing compound biosynthetic process; is a organophosphate biosynthetic process
Aspect: biological process
Evidence codes: IBA biological aspect of ancestor; IEA electronic annotation

Genes annotated directly (1):
- tpk-1 (thiamine pyrophosphokinase 1): involved in, IEA; IBA
